GO term: RNA 5'-cap (guanine-N7)-methylation
Species: Canis lupus familiaris
Database: Gene Ontology annotations
Description: The process whereby a guanine in 5-cap is methylated at the N7 position of guanine.
Identifier: GO:0106005
Parent terms: is a RNA (guanine-N7)-methylation; part of 7-methylguanosine RNA capping
Aspect: biological process
Evidence codes: IEA electronic annotation

Genes annotated directly: involved in, IEA (4):
A0A8I3PNT1, A0A8I3PGD2, RNMT, RAMAC
